Organism: Homo sapiens
Source: DisGeNET, all sources
Class: Anatomical Abnormality

Score below 0.1, mostly text-mined (7):
MFGE8, EGF, GLB1, HGF, SLC11A2, TFRC, VEGFA

Disease: Oval fat body
UMLS: C3844293
